Relations of Homo sapiens PRPS2 in MSigDB transcription factor motif sets, through Pathway Commons

PRPS2 has its expression controlled by ARNT; E2F1; E2F4; MYC; SP1; TFDP1; TFDP2.